Organism: Sus scrofa
Source: Gene Ontology annotations
Aspect: biological process
Evidence codes: IEA electronic annotation

Genes annotated directly (2):
- NRP1 (neuropilin 1): involved in, IEA
- TGFBR1 (transforming growth factor beta receptor 1): involved in, IEA

Further genes annotated to more specific terms (1):
- PDGFRB (platelet derived growth factor receptor beta)

GO term: angiogenesis involved in coronary vascular morphogenesis
Blood vessel formation in the heart when new vessels emerge from the proliferation of pre-existing blood vessels.
Identifier: GO:0060978
Synonyms: angiogenesis involved in cardiac vascular morphogenesis; angiogenesis involved in heart vascular morphogenesis; coronary blood vessel angiogenesis; coronary vasculature angiogenesis
Parent terms: is a angiogenesis; part of coronary vasculature morphogenesis
Child terms with annotated genes: cell migration involved in coronary angiogenesis (1)
